Organism: Homo sapiens
Source: miEAA, NPInter mature

microRNAs (9):
hsa-miR-1237-3p hsa-miR-1258 hsa-miR-296-3p hsa-miR-3127-5p hsa-miR-382-5p hsa-miR-451a hsa-miR-555 hsa-miR-580-3p hsa-miR-93-3p

microRNA set: CRELD2
